Organism: Homo sapiens
Source: DGIdb

Targets (5):
- PIK3CG (phosphatidylinositol-4,5-bisphosphate 3-kinase catalytic subunit gamma): inhibitor; GuideToPharmacology
- PIK3CD (phosphatidylinositol-4,5-bisphosphate 3-kinase catalytic subunit delta): inhibitor; GuideToPharmacology
- PIK3CA (phosphatidylinositol-4,5-bisphosphate 3-kinase catalytic subunit alpha): inhibitor; GuideToPharmacology, JAX-CKB
- PTEN (phosphatase and tensin homolog): JAX-CKB
- PIK3CB (phosphatidylinositol-4,5-bisphosphate 3-kinase catalytic subunit beta): inhibitor; GuideToPharmacology

Compound: AZD8835
